negative regulation of ATP-dependent activity (GO:0032780)
Mus musculus, miEAA, GO Annotations indirect mature

microRNAs (16):
- mmu-miR-3074-2-3p
- mmu-miR-30b-3p
- mmu-miR-324-3p
- mmu-miR-34b-5p
- mmu-miR-466d-5p
- mmu-miR-466f
- mmu-miR-466f-5p
- mmu-miR-466h-5p
- mmu-miR-466i-5p
- mmu-miR-466j
- mmu-miR-466k
- mmu-miR-466m-5p
- mmu-miR-466n-5p
- mmu-miR-466q
- mmu-miR-669m-5p
- mmu-miR-9-5p
